Organism: Canis lupus familiaris
Source: Gene Ontology annotations
Aspect: biological process
Evidence codes: IBA biological aspect of ancestor; IEA electronic annotation

Genes annotated directly: involved in, IEA (11):
- NUP62 (nucleoporin 62)
- MFN2 (mitofusin 2)
- LZTR1 (leucine zipper like post translational regulator 1)
- EPHB2 (EPH receptor B2)
- RASA3 (RAS p21 protein activator 3)
- SYNGAP1 (synaptic Ras GTPase activating protein 1)
- RASA4B (RAS p21 protein activator 4B)
- RASA2 (RAS p21 protein activator 2)
- RASAL3 (RAS protein activator like 3)
- RASAL1 (RAS protein activator like 1)
- TGFB2 (transforming growth factor beta 2)

Genes annotated directly: involved in, IBA; IEA (5):
- SPRY1 (sprouty RTK signaling antagonist 1)
- SPRY2 (sprouty RTK signaling antagonist 2)
- SPRY3 (sprouty RTK signaling antagonist 3)
- SPRY4 (sprouty RTK signaling antagonist 4)
- STAMBP (STAM binding protein)

GO term: negative regulation of Ras protein signal transduction
Any process that stops, prevents, or reduces the frequency, rate or extent of Ras protein signal transduction.
Identifier: GO:0046580
Synonyms: down regulation of Ras protein signal transduction; down-regulation of Ras protein signal transduction; downregulation of Ras protein signal transduction
Parent terms: is a regulation of Ras protein signal transduction; is a negative regulation of small GTPase mediated signal transduction
Regulates: negatively regulates Ras protein signal transduction
